# Increased CSF ribose concentration

Organism: Homo sapiens
Source: Human Phenotype Ontology gene annotations

The concentration of ribose in the cerebrospinal fluid is above the upper limit of normal.

Genes with this phenotype in their diseases (1):
- RPIA (ribose 5-phosphate isomerase A): ribose-5-P isomerase deficiency (OMIM:608611)

Identifier: HP:0410073
Synonyms: Increased level of ribose in cerebrospinal fluid; Increased level of ribose in CSF
Parent terms: is a Abnormal CSF metabolite concentration
